Phenotype: chemical compound excretion: increased (isobutyl acetate)
Species: Saccharomyces cerevisiae S288C
Database: Saccharomyces Genome Database phenotype annotations
Parent terms: is a chemical compound excretion: increased

Genes whose perturbation gives this phenotype (1):
- ILV1 (threonine ammonia-lyase ILV1): reduction of function, classical genetics PMID:35020456
